cellular response to estradiol stimulus
Homo sapiens, Harmonizome dataset GO Biological Process Annotations 2015

Any process that results in a change in state or activity of a cell (in terms of movement, secretion, enzyme production, gene expression, etc.) as a result of stimulus by estradiol, a C18 steroid hormone hydroxylated at C3 and C17 that acts as a potent estrogen. (Gene Ontology, GO_0071392)

Link: http://amigo.geneontology.org/amigo/term/GO:0071392
Set type: biological process

Genes (21):
- MSX2 (msh homeobox 2)
- TNFRSF1A (TNF receptor superfamily member 1A)
- SSTR1 (somatostatin receptor 1)
- GPER1 (G protein-coupled estrogen receptor 1)
- KAT5 (lysine acetyltransferase 5)
- RAMP3 (receptor activity modifying protein 3)
- CCDC62 (coiled-coil domain containing 62)
- IL10 (interleukin 10)
- SFRP1 (secreted frizzled related protein 1)
- SSTR3 (somatostatin receptor 3)
- SSTR2 (somatostatin receptor 2)
- H2AZ1 (H2A.Z variant histone 1)
- RUVBL2 (RuvB like AAA ATPase 2)
- EGFR (epidermal growth factor receptor)
- MYOG (myogenin)
- ESR1 (estrogen receptor 1)
- AQP4 (aquaporin 4)
- SSTR5 (somatostatin receptor 5)
- CRHBP (corticotropin releasing hormone binding protein)
- MYOD1 (myogenic differentiation 1)
- ZNF703 (zinc finger protein 703)
